Organism: Xenopus laevis
Source: Gene Ontology annotations
Aspect: cellular component
Evidence codes: IEA electronic annotation; ISS sequence or structural similarity

Genes annotated directly: located in, IEA (11):
atad3a.L, atad3a.S, clpx.L, clpx.S, dhx30.L, dhx30.S, supv3l1.S, tefm.L, tfam.L, uqcc2.L, uqcc2.S

Genes annotated directly: located in, ISS; IEA (4):
polg.L, ssbp1.L, ssbp1.S, twnk.L

GO term: mitochondrial nucleoid
The region of a mitochondrion to which the DNA is confined.
Identifier: GO:0042645
Parent terms: is a nucleoid; is a intracellular membraneless organelle; part of mitochondrial matrix
